Organism: Mus musculus
Source: miEAA, GO Annotations indirect mature

microRNAs (1):
- mmu-miR-124-3p

microRNA set: rRNA (cytosine-C5-)-methyltransferase activity (GO:0009383)
